GO term: Harderian gland development
Species: Canis lupus familiaris
Database: Gene Ontology annotations
Description: The process whose specific outcome is the progression of the Harderian gland over time, from its formation to the mature structure. The Harderian gland is an anterior orbital structure usually associated with the nictitating membrane, and produces and secretes a variety of substances to the eye, depending upon the species.
Identifier: GO:0070384
Parent terms: is a gland development
Aspect: biological process
Evidence codes: IEA electronic annotation

Genes annotated directly (1):
- ALDH1A3 (aldehyde dehydrogenase 1 family member A3): involved in, IEA
